microRNA: mmu-miR-7043-3p
Species: Mus musculus
Database: DIANA-TarBase v9

Targets supported by HITS-CLIP (67):
- Aldh5a1 (aldhehyde dehydrogenase family 5, subfamily A1)
- Arid1a (AT-rich interaction domain 1A)
- Atg13 (autophagy related 13)
- Atl2 (atlastin GTPase 2)
- Atp2a2 (ATPase, Ca++ transporting, cardiac muscle, slow twitch 2)
- Bltp2 (bridge-like lipid transfer protein family member 2)
- Bsn (bassoon)
- Cnot9 (CCR4-NOT transcription complex, subunit 9)
- Cr1l (complement C3b/C4b receptor 1 like)
- Csde1 (cold shock domain containing E1, RNA binding)
- Dhx37 (DEAH-box helicase 37)
- Dync1h1 (dynein cytoplasmic 1 heavy chain 1)
- Ecd (ecdysoneless cell cycle regulator)
- Egr1 (early growth response 1)
- Ep300 (E1A binding protein p300)
- Fkbp3 (FK506 binding protein 3)
- Fnbp1l (formin binding protein 1-like)
- Gnaq (guanine nucleotide binding protein, alpha q polypeptide)
- Gpcpd1 (glycerophosphocholine phosphodiesterase 1)
- Grn (granulin)
- H2-D1 (histocompatibility 2, D region locus 1)
- Hif1an (hypoxia-inducible factor 1, alpha subunit inhibitor)
- Hmga2 (high mobility group AT-hook 2)
- Hsp90b1 (heat shock protein 90, beta (Grp94), member 1)
- Hspa4l (heat shock protein 4 like)
- Hspa5 (heat shock protein family A (Hsp70) member 5)
- Htt (huntingtin)
- Kif5b (kinesin family member 5B)
- Kifap3 (kinesin-associated protein 3)
- Lgals3 (lectin, galactose binding, soluble 3)
- Lpl (lipoprotein lipase)
- Lrrc59 (leucine rich repeat containing 59)
- Maea (macrophage erythroblast attacher)
- Magi1 (membrane associated guanylate kinase, WW and PDZ domain containing 1)
- Mbp (myelin basic protein)
- Morc2a (microrchidia 2A)
- Mrps7 (mitchondrial ribosomal protein S7)
- Mtch2 (mitochondrial carrier 2)
- Myo5a (myosin VA)
- N4bp1 (NEDD4 binding protein 1)
- Nbr1 (NBR1, autophagy cargo receptor)
- Ndufs2 (NADH:ubiquinone oxidoreductase core subunit S2)
- Nfkbib (nuclear factor of kappa light polypeptide gene enhancer in B cells inhibitor, beta)
- Oga (O-GlcNAcase)
- Pakap (paralemmin A kinase anchor protein)
- Pccb (propionyl Coenzyme A carboxylase, beta polypeptide)
- Pcf11 (PCF11 cleavage and polyadenylation factor subunit)
- Pds5a (PDS5 cohesin associated factor A)
- Phtf2 (putative homeodomain transcription factor 2)
- Pmp22 (peripheral myelin protein 22)
- Ppat (phosphoribosyl pyrophosphate amidotransferase)
- Ppp2ca (protein phosphatase 2 (formerly 2A), catalytic subunit, alpha isoform)
- Prrc2c (proline-rich coiled-coil 2C)
- Rasal2 (RAS protein activator like 2)
- Rbm47 (RNA binding motif protein 47)
- Rgs16 (regulator of G-protein signaling 16)
- Sav1 (salvador family WW domain containing 1)
- Sema6d (sema domain, transmembrane domain (TM), and cytoplasmic domain, (semaphorin) 6D)
- Slu7 (SLU7 splicing factor homolog (S. cerevisiae))
- Sp3 (trans-acting transcription factor 3)
- Srsf6 (serine and arginine-rich splicing factor 6)
- Tet2 (tet methylcytosine dioxygenase 2)
- Tmod1 (tropomodulin 1)
- Tnrc6a (trinucleotide repeat containing 6a)
- Tnrc6b (trinucleotide repeat containing 6b)
- Ttn (titin)
- Usp25 (ubiquitin specific peptidase 25)
